FOXA2 (Homo sapiens): relations recorded in curated interaction databases

FOXA2 interacts with A2M (IntAct) [PMID 32814053]; ADAR (IntAct/BioGRID) [PMID 25609649]; AGL (IntAct/BioGRID) [PMID 25609649]; DACH1 (IntAct/BioGRID) [PMID 25609649]; DNM2 (IntAct) [PMID 32814053]; EN2 (BioGRID/HPRD) [PMID 12642491]; FOXA1 (IntAct) [PMID 19769745]; FOXN2 (IntAct/BioGRID) [PMID 25609649]; GFAP (IntAct) [PMID 32814053]; GSC (BioGRID/HPRD) [PMID 12642491]; HOXA5 (BioGRID/HPRD) [PMID 12163409, 12642491]; HOXB13 (IntAct/BioGRID) [PMID 25609649]; HOXD13 (IntAct/BioGRID) [PMID 25609649]; INS (BioGRID) [PMID 32457219]; LHX1 (BioGRID) [PMID 12642491]; MIP (HPRD) [PMID 12642491]; NACC1 (IntAct/BioGRID) [PMID 25609649]; NCOA1 (BioGRID/HPRD) [PMID 11069927]; NDUFV2 (IntAct) [PMID 32814053]; NKX2-1 (BioGRID) [PMID 17220277]; NUP35 (BioGRID) [PMID 32344865]; ONECUT1 (BioGRID/HPRD) [PMID 12509444]; OTUD3 (BioGRID) [PMID 35675826]; OTX2 (BioGRID/HPRD) [PMID 10623575, 12642491]; PPARGC1B (BioGRID) [PMID 16459311].
FOXA2 interacts with RNF4 (BioGRID) [PMID 29180619]; SALL1 (IntAct/BioGRID) [PMID 25609649]; SATB2 (IntAct/BioGRID) [PMID 25609649]; SPRED1 (IntAct) [PMID 32814053]; TBP (IntAct) [PMID 19769745]; TCF7L2 (BioGRID) [PMID 22951069]; TLE1 (IntAct/BioGRID/HPRD) [PMID 10748198, 20211142]; ZRANB1 (BioGRID) [PMID 35944360].